# DNA integration

Organism: Homo sapiens
Source: Gene Ontology annotations
Aspect: biological process
Evidence codes: IBA biological aspect of ancestor; IDA direct assay; IEA electronic annotation; IMP mutant phenotype; TAS traceable author statement

The process in which a DNA segment is incorporated into another, usually larger, DNA molecule such as a chromosome.

Genes annotated directly (3):
- SETMAR (SET and mariner transposase domain methyltransferase): involved in, IMP PMID:16332963; IMP PMID:24573677; IBA
- SMARCB1 (SWI/SNF related BAF chromatin remodeling complex subunit B1): involved in, TAS PMID:7801128
- THAP9 (THAP domain containing 9): involved in, IDA PMID:23349291

Genes annotated directly: involved in, IEA (14):
- A0AAQ5BHU3
- ERVK-10 (endogenous retrovirus group K member 10)
- ERVK-11 (endogenous retrovirus group K member 11)
- ERVK-18 (endogenous retrovirus group K member 18)
- ERVK-19 (endogenous retrovirus group K member 19, envelope)
- ERVK-25 (endogenous retrovirus group K member 25)
- ERVK-6 (endogenous retrovirus group K member 6, envelope)
- ERVK-7 (endogenous retrovirus group K member 7)
- ERVK-8 (endogenous retrovirus group K member 8, envelope)
- GIN1 (gypsy retrotransposon integrase 1)
- HERVK_113
- KRABD2 (KRAB domain containing 2)
- NYNRIN (NYN domain and retroviral integrase containing)
- SCAND3 (SCAN domain containing 3)

Identifier: GO:0015074
Parent terms: is a DNA metabolic process
